high-affinity IgE receptor activity
Macaca mulatta, Gene Ontology annotations

Combining with high affinity with an immunoglobulin of the IgE isotype via the Fc region, and transmitting the signal from one side of the membrane to the other to initiate a change in cell activity.

Identifier: GO:0019768
Synonyms: high affinity IgE receptor activity
Parent terms: is a IgE receptor activity
Aspect: molecular function
Evidence codes: IBA biological aspect of ancestor; IEA electronic annotation

Genes annotated directly (1):
- FCER1A (Fc epsilon receptor Ia): enables, IBA; IEA
